Auricular swelling
Homo sapiens, DisGeNET, all sources

UMLS: C0549297
Class: Sign or Symptom

Score below 0.1, mostly text-mined (49):
IFNG CXCL1 IL1B IL2RA IL4 ISG20 TNF FOXP3 CRK MAPK14 CTSB NQO1 CXCL2 HDC HSPA4 ICAM1 IL1A IL2 IL6 CXCL8 IL9 CXCL10 CXCL9 P2RX7 PLCD1
MAPK1 PTGS2 CCL2 CCL5 CCL11 CCL24 SETMAR STAT6 TLR3 TXN AIMP2 GRAP2 AHSA1 TREX2 RNF19A POLDIP2 SLC17A5 IL19 IL23A WDR26 IL33 RTL1 MIR146A CCR2
